Organism: Homo sapiens
Source: Gene Ontology annotations
Aspect: biological process
Evidence codes: IBA biological aspect of ancestor; IEA electronic annotation; IMP mutant phenotype; TAS traceable author statement

Genes annotated directly (4):
- RPAP2 (RNA polymerase II associated protein 2): involved in, IMP PMID:22137580; IBA
- SNAPC2 (small nuclear RNA activating complex polypeptide 2): involved in, TAS PMID:8524284; IEA
- SNAPC3 (small nuclear RNA activating complex polypeptide 3): involved in, TAS PMID:7715707
- USPL1 (ubiquitin specific peptidase like 1): involved in, IMP PMID:24413172

Further genes annotated to more specific terms (11):
- CDK7 (cyclin dependent kinase 7)
- SNAPC4 (small nuclear RNA activating complex polypeptide 4)
- ZC3H8 (zinc finger CCCH-type containing 8)
- ELL3 (elongation factor for RNA polymerase II 3)
- SNAPC5 (small nuclear RNA activating complex polypeptide 5)
- POLR3B (RNA polymerase III subunit B)
- ELL2 (elongation factor for RNA polymerase II 2)
- SNAPC1 (small nuclear RNA activating complex polypeptide 1)
- ICE1 (interactor of little elongation complex ELL subunit 1)
- ELL (elongation factor for RNA polymerase II)
- ICE2 (interactor of little elongation complex ELL subunit 2)

GO term: snRNA transcription
The synthesis of small nuclear RNA (snRNA) from a DNA template.
Identifier: GO:0009301
Parent terms: is a DNA-templated transcription; is a snRNA metabolic process
Child terms with annotated genes: snRNA transcription by RNA polymerase II (12); snRNA transcription by RNA polymerase III (10)
